Organism: Homo sapiens
Source: Alliance of Genome Resources disease annotations
Evidence codes: IAGP association of genotype and phenotype

Associated genes (1):
- FUS (FUS DNA/RNA binding protein): implicated, IAGP

Disease: essential tremor 4
An essential tremor that has material basis in heterozygous mutation in FUS on chromosome 16p11.2.
Identifier: DOID:0111431
Synonyms: ETM4; hereditary essential tremor 4
Parent terms: is a autosomal dominant disease; is a essential tremor
